Organism: Rattus norvegicus
Source: Gene Ontology annotations
Aspect: cellular component
Evidence codes: IEA electronic annotation; ISO sequence orthology

Genes annotated directly (1):
- Cdk6 (cyclin-dependent kinase 6): part of, IEA; ISO

GO term: cyclin D2-CDK6 complex
A protein complex consisting of cyclin D2 and cyclin-dependent kinase 6 (CDK6). Cyclins are characterized by periodicity in protein abundance throughout the cell cycle. Cyclin-dependent kinases represent a family of serine/threonine protein kinases that become active upon binding to a cyclin regulatory partner.
Identifier: GO:0097132
Parent terms: is a cyclin-dependent protein kinase holoenzyme complex
